Lass5 (ceramide synthase 5)
Mus musculus, RegNetwork

Targets (26):
- Cerk (ceramide kinase)
- Degs1 (delta 4-desaturase, sphingolipid 1)
- Degs1l (delta 4-desaturase, sphingolipid 1 like)
- Degs2 (delta 4-desaturase, sphingolipid 2)
- Enpp7 (ectonucleotide pyrophosphatase/phosphodiesterase 7)
- Ewsr1 (Ewing sarcoma breakpoint region 1)
- Galc (galactosylceramidase)
- Gba1 (glucosylceramidase beta 1)
- Kdsr (3-ketodihydrosphingosine reductase)
- Plpp1 (phospholipid phosphatase 1)
- Plpp2 (phospholipid phosphatase 2)
- Plpp3 (phospholipid phosphatase 3)
- Sertad1 (SERTA domain containing 1)
- Sgms1 (sphingomyelin synthase 1)
- Sgms2 (sphingomyelin synthase 2)
- Sgpp1 (sphingosine-1-phosphate phosphatase 1)
- Sgpp2 (sphingosine-1-phosphate phosphatase 2)
- Smpd1 (sphingomyelin phosphodiesterase 1, acid lysosomal)
- Smpd2 (sphingomyelin phosphodiesterase 2, neutral)
- Smpd3 (sphingomyelin phosphodiesterase 3, neutral)
- Smpd4 (sphingomyelin phosphodiesterase 4)
- Sphk1 (sphingosine kinase 1)
- Sphk2 (sphingosine kinase 2)
- Ugcg (UDP-glucose ceramide glucosyltransferase)
- Ugt8a (UDP galactosyltransferase 8A)
- Wwtr1 (WW domain containing transcription regulator 1)
